Organism: Gallus gallus
Source: Gene Ontology annotations
Aspect: biological process
Evidence codes: IEA electronic annotation

Genes annotated directly (1):
- LOC121109235 (thymidine phosphorylase): involved in, IEA

Further genes annotated to more specific terms (13):
ALDH6A1 CAD CMPK1 CPS1 CTPS1 CTPS2 DHODH DPYD DPYS MTOR SHMT1 TYMS UMPS

GO term: pyrimidine nucleobase metabolic process
The chemical reactions and pathways involving pyrimidine nucleobases, 1,3-diazine, organic nitrogenous bases.
Identifier: GO:0006206
Synonyms: pyrimidine base metabolic process; pyrimidine base metabolism
Parent terms: is a nucleobase metabolic process; is a pyrimidine-containing compound metabolic process
Child terms with annotated genes: pyrimidine nucleobase catabolic process (3); pyrimidine nucleobase biosynthetic process (10); thymine metabolic process (2); uracil metabolic process (1)
